Scophthalmus maximus: curated Gene Ontology annotations
Source: UniProt-GOA
Evidence codes: IDA direct assay; IMP mutant phenotype; ISS sequence or structural similarity; TAS traceable author statement

cytoplasm (cellular component, GO:0005737)
- HSP90 (Histidine kinase/HSP90-like ATPase domain-containing protein): located in, ISS (part of liver)

cytosolic small ribosomal subunit (cellular component, GO:0022627)
- A0EZU4 (Small ribosomal subunit protein uS17): part of, ISS

extracellular region (cellular component, GO:0005576)
- Q1AFD6 (Stanniocalcin): located in, IDA PMID:16524573

nucleus (cellular component, GO:0005634)
- HSP90: located in, ISS (part of liver)

acyl-CoA 6-desaturase activity (molecular function, GO:0016213)
- Fadsd6 (acyl-CoA (8-3)-desaturase): enables, IMP (has output gamma-linolenic acid; has input linoleic acid) PMID:15465674

alpha-linolenic acid metabolic process (biological process, GO:0036109)
- Fadsd6: involved in, IMP (has output all-cis-octadeca-6,9,12,15-tetraenoic acid; has input alpha-linolenic acid) PMID:15465674

exocytosis (biological process, GO:0006887)
- VAMP2 (V-SNARE coiled-coil homology domain-containing protein): involved in, TAS PMID:21926345

interleukin-1 beta production (biological process, GO:0032611)
- VAMP2: involved in, TAS PMID:21926345

linoleic acid metabolic process (biological process, GO:0043651)
- Fadsd6: involved in, IMP (has output gamma-linolenic acid; has input linoleic acid) PMID:15465674

response to estrogen (biological process, GO:0043627)
- HSP90: involved in, ISS (occurs in liver)

unsaturated fatty acid biosynthetic process (biological process, GO:0006636)
- Fadsd6: involved in, IMP (has output all-cis-octadeca-6,9,12,15-tetraenoic acid; has input alpha-linolenic acid; has output gamma-linolenic acid; has input linoleic acid) PMID:15465674; involved in, IMP (has input fatty acid 20:3; has output icosatetraenoic acid; has input (11Z,14Z)-icosadienoic acid; has output all-cis-icosa-8,11,14-trienoic acid) PMID:21571087
